Alport syndrome 3B
Danio rerio, Alliance of Genome Resources disease annotations

An Alport syndrome that is characterized by glomerular basement membrane abnormalities and that has material basis in homozygous or compound heterozygous mutation in the COL4A3 gene on chromosome 2q36. Sensorineural hearing loss and ocular manifestations may be present.

Identifier: DOID:0051080
Synonyms: Alport syndrome 3B, autosomal recessive; ATS3B
Parent terms: is a autosomal recessive disease; is a Alport syndrome
Evidence codes: IEA electronic annotation

Associated genes (1):
- col4a3 (collagen, type IV, alpha 3): implicated via orthology, IEA based on COL4A3 (Hsa)
